GO term: protein N-linked glycosylation
Species: Homo sapiens
Database: Gene Ontology annotations
Description: A protein glycosylation process in which a carbohydrate or carbohydrate derivative unit is added to a protein via the N4 atom of an asparagine residue.
Identifier: GO:0006487
Synonyms: protein amino acid N-linked glycosylation
Parent terms: is a glycoprotein biosynthetic process
Child terms with annotated genes: dolichol-linked oligosaccharide biosynthetic process (22); N-glycan processing (24); protein post-translational transfer of dolichol-linked oligosaccharide (1); protein co-translational transfer of dolichol-linked oligosaccharide (2)
Aspect: biological process
Evidence codes: IBA biological aspect of ancestor; IDA direct assay; IEA electronic annotation; IGI genetic interaction; IMP mutant phenotype; ISS sequence or structural similarity; NAS non-traceable author statement; TAS traceable author statement

Genes annotated directly (53):
- ALG1 (ALG1 chitobiosyldiphosphodolichol beta-mannosyltransferase): acts upstream of positive effect, IDA PMID:14973778; IDA PMID:26931382
- ALG10B (ALG10 alpha-1,2-glucosyltransferase B): involved in, IGI with UniProtKB:P50076 PMID:20950623; IBA
- ALG11 (ALG11 alpha-1,2-mannosyltransferase): involved in, IMP PMID:20080937
- ALG12 (ALG12 alpha-1,6-mannosyltransferase): involved in, IMP PMID:11983712; IMP PMID:12093361; IBA
- ALG13 (ALG13 UDP-N-acetylglucosaminyltransferase subunit): acts upstream of positive effect, IMP PMID:22492991
- ALG14 (ALG14 UDP-N-acetylglucosaminyltransferase subunit): acts upstream of positive effect, IDA PMID:36200043
- ALG2 (ALG2 alpha-1,3/1,6-mannosyltransferase): acts upstream of positive effect, IDA PMID:35136180
- ALG3 (ALG3 alpha-1,3- mannosyltransferase): involved in, IDA PMID:10581255
- ALG5 (ALG5 dolichyl-phosphate beta-glucosyltransferase): involved in, IMP PMID:10359825; TAS
- ALG6 (ALG6 alpha-1,3-glucosyltransferase): acts upstream of or within, IDA PMID:10924277 | involved in, IMP PMID:10359825; IMP PMID:25792706
- ALG8 (ALG8 alpha-1,3-glucosyltransferase): involved in, IMP PMID:12480927; IMP PMID:15235028; ISS; IEA
- ALG9 (ALG9 alpha-1,2-mannosyltransferase): involved in, IMP PMID:15148656; IMP PMID:15945070; IBA
- B4GALNT2 (beta-1,4-N-acetyl-galactosaminyltransferase 2 (SID blood group)): involved in, TAS
- B4GALT1 (beta-1,4-galactosyltransferase 1): involved in, IDA PMID:16157350; IBA
- B4GALT7 (beta-1,4-galactosyltransferase 7): involved in, IDA PMID:24052259
- DAD1 (defender against cell death 1): involved in, IMP PMID:22467853; IDA PMID:31831667; NAS PMID:31831667; IBA
- DDOST (dolichyl-diphosphooligosaccharide--protein glycosyltransferase non-catalytic subunit): involved in, IMP PMID:22467853; IDA PMID:31831667; NAS PMID:31831667; IDA PMID:9642163; 2 more
- DERL3 (derlin 3): involved in, IMP PMID:22607976
- DOLPP1 (dolichyldiphosphatase 1): involved in, ISS; IBA; IEA
- DPAGT1 (dolichyl-phosphate N-acetylglucosaminephosphotransferase 1): involved in, IMP PMID:19549906
- ENTPD5 (ectonucleoside triphosphate diphosphohydrolase 5): acts upstream of positive effect, ISS | involved in, IBA
- FUT3 (fucosyltransferase 3 (Lewis blood group)): involved in, IDA PMID:29593094
- FUT4 (fucosyltransferase 4): involved in, IDA PMID:29593094
- FUT5 (fucosyltransferase 5): involved in, IDA PMID:29593094
- FUT6 (fucosyltransferase 6): involved in, IDA PMID:29593094
- FUT8 (fucosyltransferase 8): involved in, IDA PMID:17172260; TAS PMID:9133635; IBA
- FUT9 (fucosyltransferase 9): involved in, IDA PMID:29593094
- GAL3ST1 (galactose-3-O-sulfotransferase 1): involved in, TAS PMID:9030544
- GORAB (golgin, RAB6 interacting): involved in, IMP PMID:30631079
- KRTCAP2 (keratinocyte associated protein 2): involved in, IMP PMID:22467853; IDA PMID:28860277; NAS PMID:31831667; IBA
- MAGT1 (magnesium transporter 1): involved in, NAS PMID:18455129; IMP PMID:25135935; IMP PMID:31036665; IMP PMID:31337704; 2 more
- MAN1C1 (mannosidase alpha class 1C member 1): involved in, TAS PMID:10915796
- MGAT1 (alpha-1,3-mannosyl-glycoprotein 2-beta-N-acetylglucosaminyltransferase): involved in, IDA PMID:1702225; IBA
- MGAT2 (alpha-1,6-mannosyl-glycoprotein 2-beta-N-acetylglucosaminyltransferase): involved in, IDA PMID:29666272; IDA PMID:7635144; IMP PMID:8808595; IBA
- MGAT3 (beta-1,4-mannosyl-glycoprotein 4-beta-N-acetylglucosaminyltransferase): acts upstream of or within, ISS
- MGAT5 (alpha-1,6-mannosylglycoprotein 6-beta-N-acetylglucosaminyltransferase): involved in, IDA PMID:10395745; IDA (has input PTPRT) PMID:24846175; IDA PMID:30140003; IBA
- MOGS (mannosyl-oligosaccharide glucosidase): involved in, TAS PMID:7635146; IBA
- NUDT14 (nudix hydrolase 14): involved in, TAS
- OST4 (oligosaccharyltransferase complex subunit 4, non-catalytic): involved in, IMP PMID:23606741; IDA PMID:31831667; NAS PMID:31831667; IBA
- OSTC (oligosaccharyltransferase complex non-catalytic subunit): involved in, IDA PMID:28860277; NAS PMID:31831667; IBA
- PGM3 (phosphoglucomutase 3): involved in, IMP PMID:24589341
- RFT1 (RFT1 glycolipid translocator homolog): involved in, IMP PMID:18313027
- RPN1 (ribophorin I): involved in, IMP PMID:17264154; IDA PMID:31831667; NAS PMID:31831667; IDA PMID:9642163; 1 more
- RPN2 (ribophorin II): involved in, IDA PMID:31831667; NAS PMID:31831667; IDA PMID:9642163; IBA
- SLC39A8 (solute carrier family 39 member 8): acts upstream of, ISS
- ST3GAL1 (ST3 beta-galactoside alpha-2,3-sialyltransferase 1): involved in, ISS
- ST3GAL4 (ST3 beta-galactoside alpha-2,3-sialyltransferase 4): involved in, IDA (part of glycoprotein biosynthetic process; has input glycoprotein) PMID:8288606
- ST6GAL1 (ST6 beta-galactoside alpha-2,6-sialyltransferase 1): involved in, IDA PMID:23999306; IBA; IEA
- STT3A (STT3 oligosaccharyltransferase complex catalytic subunit A): involved in, IMP PMID:19167329; IMP PMID:22467853; IDA PMID:31296534; NAS PMID:31831667; 3 more
- STT3B (STT3 oligosaccharyltransferase complex catalytic subunit B): involved in, IMP PMID:19167329; IMP PMID:22467853; IMP PMID:22607976; IDA PMID:31296534; 4 more
- TMEM258 (transmembrane protein 258): acts upstream of or within, IMP PMID:27974209 | involved in, IMP PMID:26472760; IDA PMID:31831667; NAS PMID:31831667
- TUSC3 (tumor suppressor candidate 3): involved in, NAS PMID:18455129; IMP PMID:26864433; IDA PMID:31831667; ISS; 2 more
- UBE2J1 (ubiquitin conjugating enzyme E2 J1): involved in, IMP PMID:22607976

Genes annotated directly: involved in, IBA (12):
- UGGT2 (UDP-glucose glycoprotein glucosyltransferase 2)
- ENTPD6 (ectonucleoside triphosphate diphosphohydrolase 6)
- ALG10 (ALG10 alpha-1,2-glucosyltransferase)
- GNPTAB (N-acetylglucosamine-1-phosphate transferase subunits alpha and beta)
- PMM2 (phosphomannomutase 2)
- MGAT4C (MGAT4 family member C)
- UGGT1 (UDP-glucose glycoprotein glucosyltransferase 1)
- MGAT4B (alpha-1,3-mannosyl-glycoprotein 4-beta-N-acetylglucosaminyltransferase B)
- MGAT4A (alpha-1,3-mannosyl-glycoprotein 4-beta-N-acetylglucosaminyltransferase A)
- MGAT5B (alpha-1,6-mannosylglycoprotein 6-beta-N-acetylglucosaminyltransferase B)
- PMM1 (phosphomannomutase 1)
- MGAT4D (MGAT4 family member D)

Complexes and other annotated entities (2):
- Oligosaccharyltransferase complex A: involved in, NAS PMID:31831667
- Oligosaccharyltransferase complex B, TUCS3 variant: involved in, IDA PMID:31831667

Further genes annotated to more specific terms (25):
NUS1, ENGASE, GANAB, ST8SIA4, ST8SIA2, ST8SIA1, MPDU1, GANC, DPM3, MAN1A1, MAN1A2, ST8SIA6, ST8SIA3, SRD5A3, GNPTG, POFUT3, MAN2A2, ST8SIA5, DPM1, PRKCSH, MAN2A1, DPM2, POFUT4, MAN1B1, DHDDS
